Pulmonary Alveolar Type I Cells
Homo sapiens, Enrichr library PanglaoDB Augmented 2021

Set type: marker genes of a cell type
Resource: https://panglaodb.se/

Genes (131):
- TINAGL1 (tubulointerstitial nephritis antigen like 1)
- PCDH1 (protocadherin 1)
- S100A14 (S100 calcium binding protein A14)
- LAMA3 (laminin subunit alpha 3)
- TRIM29 (tripartite motif containing 29)
- OLFML2A (olfactomedin like 2A)
- PKP3 (plakophilin 3)
- IGFBP3 (insulin like growth factor binding protein 3)
- EFEMP1 (EGF-like fibulin extracellular matrix protein 1)
- SCNN1A (sodium channel epithelial 1 subunit alpha)
- ITGB6 (integrin subunit beta 6)
- PPL (periplakin)
- EGFL6 (EGF like domain multiple 6)
- GNG12 (G protein subunit gamma 12)
- CEP170B (centrosomal protein 170B)
- ITGA3 (integrin subunit alpha 3)
- BCAM (basal cell adhesion molecule (Lutheran blood group))
- PLXNB1 (plexin B1)
- MMP11 (matrix metallopeptidase 11)
- GRB7 (growth factor receptor bound protein 7)
- WWTR1 (WW domain containing transcription regulator 1)
- HSPB8 (heat shock protein family B (small) member 8)
- TEAD1 (TEA domain transcription factor 1)
- EPHA2 (EPH receptor A2)
- SLCO2A1 (solute carrier organic anion transporter family member 2A1)
- PTPRF (protein tyrosine phosphatase receptor type F)
- SEMA3E (semaphorin 3E)
- EGFR (epidermal growth factor receptor)
- SCNN1B (sodium channel epithelial 1 subunit beta)
- ANO1 (anoctamin 1)
- AGER (advanced glycosylation end-product specific receptor)
- GPC1 (glypican 1)
- RADIL (Rap associating with DIL domain)
- MXRA5 (matrix remodeling associated 5)
- PPIC (peptidylprolyl isomerase C)
- SCNN1G (sodium channel epithelial 1 subunit gamma)
- TEAD3 (TEA domain transcription factor 3)
- RND3 (Rho family GTPase 3)
- DDR1 (discoidin domain receptor tyrosine kinase 1)
- BDKRB2 (bradykinin receptor B2)
- CLDN18 (claudin 18)
- THSD4 (thrombospondin type 1 domain containing 4)
- CRLF1 (cytokine receptor like factor 1)
- SLC44A3 (solute carrier family 44 member 3)
- A4GALT (alpha 1,4-galactosyltransferase (P1PK blood group))
- NTN4 (netrin 4)
- PTPN21 (protein tyrosine phosphatase non-receptor type 21)
- PERP (p53 apoptosis effector related to PMP22)
- TMEM54 (transmembrane protein 54)
- VEGFA (vascular endothelial growth factor A)
- CNOT12 (CCR4-NOT transcription complex subunit 12)
- P2RX7 (purinergic receptor P2X 7)
- SDC4 (syndecan 4)
- CTNND1 (catenin delta 1)
- IGFBP6 (insulin like growth factor binding protein 6)
- COL12A1 (collagen type XII alpha 1 chain)
- KRT7 (keratin 7)
- ERBB2 (erb-b2 receptor tyrosine kinase 2)
- NPNT (nephronectin)
- PALLD (palladin, cytoskeletal associated protein)
- FAM114A1 (family with sequence similarity 114 member A1)
- AMOTL2 (angiomotin like 2)
- ADCY6 (adenylate cyclase 6)
- NOTCH3 (notch receptor 3)
- EPB41L1 (erythrocyte membrane protein band 4.1 like 1)
- MAL2 (mal, T cell differentiation protein 2)
- SHROOM3 (shroom family member 3)
- SH3D19 (SH3 domain containing 19)
- TACC2 (transforming acidic coiled-coil containing protein 2)
- KRT19 (keratin 19)
- OSMR (oncostatin M receptor)
- COL1A1 (collagen type I alpha 1 chain)
- PTPRU (protein tyrosine phosphatase receptor type U)
- SDC1 (syndecan 1)
- AKAP5 (A-kinase anchoring protein 5)
- EDNRA (endothelin receptor type A)
- FBLIM1 (filamin binding LIM protein 1)
- PXDC1 (PX domain containing 1)
- DAB2IP (DAB2 interacting protein)
- LAMA5 (laminin subunit alpha 5)
- FBLN1 (fibulin 1)
- S100A16 (S100 calcium binding protein A16)
- SERTAD4 (SERTA domain containing 4)
- ICAM1 (intercellular adhesion molecule 1)
- CYP4B1 (cytochrome P450 family 4 subfamily B member 1)
- SEC14L3 (SEC14 like lipid binding 3)
- CLIC5 (CLIC family member 5)
- EMP2 (epithelial membrane protein 2)
- AQP3 (aquaporin 3 (Gill blood group))
- CLDN4 (claudin 4)
- PDPN (podoplanin)
- PARVA (parvin alpha)
- COL4A4 (collagen type IV alpha 4 chain)
- IL20RA (interleukin 20 receptor subunit alpha)
- COL16A1 (collagen type XVI alpha 1 chain)
- MET (MET proto-oncogene, receptor tyrosine kinase)
- ITGB4 (integrin subunit beta 4)
- LAMB2 (laminin subunit beta 2)
- CCN2 (cellular communication network factor 2)
- SEMA3B (semaphorin 3B)
- F3 (coagulation factor III, tissue factor)
- GRAMD2A (GRAM domain containing 2A)
- EPAS1 (endothelial PAS domain protein 1)
- SEMA3F (semaphorin 3F)
- DOCK1 (dedicator of cytokinesis 1)
- CLDN1 (claudin 1)
- HOPX (HOP homeobox)
- SCARA3 (scavenger receptor class A member 3)
- LRIG3 (leucine rich repeats and immunoglobulin like domains 3)
- NHSL3 (NHS like 3)
- RHBDF1 (rhomboid 5 homolog 1)
- COL4A3 (collagen type IV alpha 3 chain)
- KIAA1217 (KIAA1217)
- AQP5 (aquaporin 5)
- HSPG2 (heparan sulfate proteoglycan 2)
- MEX3B (mex-3 RNA binding family member B)
- RTKN2 (rhotekin 2)
- GPRC5A (G protein-coupled receptor class C group 5 member A)
- LAMC2 (laminin subunit gamma 2)
- FSTL3 (follistatin like 3)
- FKBP9 (FKBP prolyl isomerase 9)
- YAP1 (Yes1 associated transcriptional regulator)
- BTC (betacellulin)
- TM4SF1 (transmembrane 4 L six family member 1)
- ANTXR1 (ANTXR cell adhesion molecule 1)
- RHOD (ras homolog family member D)
- TSPAN1 (tetraspanin 1)
- TJP1 (tight junction protein 1)
- DSP (desmoplakin)
- SH3BP4 (SH3 domain binding protein 4)
- SMARCA1 (SNF2 related chromatin remodeling ATPase 1)
